Relations of Homo sapiens CUTC in curated interaction databases, through Pathway Commons

CUTC interacts with ASCC2 (IntAct/BioGRID/HPRD) [PMID 16169070]; ATXN1 (IntAct/BioGRID) [PMID 32296183]; BCL6 (IntAct/BioGRID) [PMID 25416956]; CDC37 (IntAct/BioGRID) [PMID 32296183]; CEP76 (IntAct/BioGRID) [PMID 25416956]; CFTR (IntAct) [PMID 35156780]; GABPA (BioGRID) [PMID 22863883]; GANAB (BioGRID) [PMID 22863883]; HNF4A (BIND) [PMID 14988562]; IRF2BP2 (BioGRID) [PMID 22863883]; KANK2 (IntAct/BioGRID) [PMID 32296183]; LIMCH1 (BioGRID) [PMID 22863883]; LNX1 (IntAct/BioGRID/HPRD) [PMID 16189514, 29892012, 31515488]; MEOX2 (BioGRID) [PMID 32296183]; MESD (IntAct/BioGRID) [PMID 32296183]; NADSYN1 (IntAct/BioGRID/HPRD) [PMID 16189514, 31515488, 32296183]; NIF3L1 (BioGRID) [PMID 16189514]; NTAQ1 (IntAct/BioGRID) [PMID 32296183]; NUDT18 (BioGRID/HPRD) [PMID 16189514]; PGRMC2 (HPRD) [PMID 16189514]; PICK1 (IntAct/BioGRID) [PMID 32296183]; PIM2 (BioGRID/HPRD) [PMID 16189514]; PRRC1 (BioGRID) [PMID 22863883]; PUF60 (BioGRID) [PMID 35831314]; RAF1 (BioGRID) [PMID 36244648].
CUTC interacts with SDCBP (IntAct/BioGRID) [PMID 25416956, 32296183]; SLC25A6 (IntAct) [PMID 16169070]; SLC27A6 (BioGRID/HPRD) [PMID 16169070]; SLC35C1 (BioGRID) [PMID 35271311]; SPG21 (IntAct/BioGRID) [PMID 16189514, 25416956, 31515488, 32296183]; SYNCRIP (HPRD) [PMID 16189514]; TRIM25 (BioGRID) [PMID 29117863]; XPO7 (IntAct/BioGRID) [PMID 29748336, 35271311]; ZRANB1 (BioGRID) [PMID 35944360].